# Cortisol in Resolving Inflammation

Organism: Homo sapiens
Source: Enrichr library Elsevier Pathway Collection
Set type: genes taking part in a curated pathway
Resource: http://www.transgene.ru/disease-pathways/

Genes (50):
ZFP36 IL2 IRF3 NCOA2 ANXA1 CXCL8 NFKBIA FOS NR3C1 HMGB1 CREB1 CREBBP NR1I3 GRN FKBP4 CYP3A4 NCOA1 TICAM1 SLPI CSF2 TSC22D3 NR3C2 PTGS2 IFNB1 TNF
SGK1 TBK1 IL6 POMC IL10 BGLAP HSP90AA1 HSPA1A GLUL TGFB1 TLR4 NR1I2 TICAM2 SMAD3 ELANE TP53 MIF TLR2 DUSP1 JUN IFNA1 PTGES3 AQP2 IKBKE TNFSF10
